# R2R_hyp

Organism: Caenorhabditis elegans
Source: WormBase anatomy annotations

male tail seam cell, R2 right.

Genes expressed here (1):
- lin-29 (C2H2-type domain-containing protein;Zinc finger transcription factor lin-29): WBPaper00003403

Identifier: WBbt:0008046
Parent terms: is a R2_hyp
